regulation of axon extension
Danio rerio, Gene Ontology annotations

Any process that modulates the rate, direction or extent of axon extension.

Identifier: GO:0030516
Parent terms: is a regulation of developmental growth; is a regulation of extent of cell growth
Regulates: regulates axon extension
Child terms with annotated genes: negative regulation of axon extension (5); positive regulation of axon extension (9); regulation of axon extension involved in axon guidance (4)
Aspect: biological process
Evidence codes: IGI genetic interaction; IMP mutant phenotype

Genes annotated directly (6):
- chrna1 (cholinergic receptor nicotinic alpha 1 subunit): acts upstream of or within, IMP PMID:15128655
- dcc (DCC netrin 1 receptor): acts upstream of or within, IGI with ZFIN:ZDB-MRPHLNO-070328-5, ZFIN:ZDB-MRPHLNO-070328-6, ZFIN:ZDB-MRPHLNO-120604-2 PMID:22606267; IMP PMID:22606267
- ext2 (exostosin glycosyltransferase 2): acts upstream of or within, IMP PMID:15603738
- extl3 (exostosin like glycosyltransferase 3): acts upstream of or within, IMP PMID:15603738
- kif15 (kinesin family member 15): acts upstream of or within, IMP PMID:25250533
- sema3d (sema domain, immunoglobulin domain (Ig), short basic domain, secreted, (semaphorin) 3D): acts upstream of or within, IMP PMID:16280593

Further genes annotated to more specific terms (17):
mxra5a, l1camb, epha4b, wnt4, shtn1, cdh2, spast, smn1, dip2ba, slit3, epha4a, ncaldb, tncb, jupa, nsmfb, l1cama, dscamb
